Organism: Homo sapiens
Source: Harmonizome dataset Pathway Commons Protein-Protein Interactions
Set type: interacting protein
Association: protein-protein associations from low-throughput or high-throughput protein-protein interaction data
Measurement: association by data aggregation

Genes (146):
- ABI1 (abl interactor 1)
- ABI2 (abl interactor 2)
- AKT1 (AKT serine/threonine kinase 1)
- AKT2 (AKT serine/threonine kinase 2)
- AKT3 (AKT serine/threonine kinase 3)
- AXL (AXL receptor tyrosine kinase)
- B2M (beta-2-microglobulin)
- BAIAP2 (BAR/IMD domain containing adaptor protein 2)
- BCR (BCR activator of RhoGEF and GTPase)
- BRK1 (BRICK1 subunit of SCAR/WAVE actin nucleating complex)
- BTC (betacellulin)
- BTK (Bruton tyrosine kinase)
- CD19 (CD19 molecule)
- CD247 (CD247 molecule)
- CD28 (CD28 molecule)
- CD3G (CD3 gamma subunit of T-cell receptor complex)
- CD80 (CD80 molecule)
- CD86 (CD86 molecule)
- CDC37 (cell division cycle 37, HSP90 cochaperone)
- CEP43 (centrosomal protein 43)
- CNTRL (centriolin)
- CPSF6 (cleavage and polyadenylation specific factor 6)
- CUX1 (cut like homeobox 1)
- CYFIP2 (cytoplasmic FMR1 interacting protein 2)
- EGF (epidermal growth factor)
- EGFR (epidermal growth factor receptor)
- ERBB2 (erb-b2 receptor tyrosine kinase 2)
- ERBB3 (erb-b2 receptor tyrosine kinase 3)
- ERBB4 (erb-b2 receptor tyrosine kinase 4)
- EREG (epiregulin)
- FCGR1A (Fc gamma receptor Ia)
- FCGR2A (Fc gamma receptor IIa)
- FCGR3A (Fc gamma receptor IIIa)
- FGF19 (fibroblast growth factor 19)
- FGFR1 (fibroblast growth factor receptor 1)
- FGFR1OP2 (FGFR1 oncogene partner 2)
- FGFR2 (fibroblast growth factor receptor 2)
- FGFR3 (fibroblast growth factor receptor 3)
- FGFR4 (fibroblast growth factor receptor 4)
- FRS2 (fibroblast growth factor receptor substrate 2)
- FRS3 (fibroblast growth factor receptor substrate 3)
- FYN (FYN proto-oncogene, Src family tyrosine kinase)
- GAB1 (GRB2 associated binding protein 1)
- GAB2 (GRB2 associated binding protein 2)
- GNB1 (G protein subunit beta 1)
- GNB2 (G protein subunit beta 2)
- GNB3 (G protein subunit beta 3)
- GNB4 (G protein subunit beta 4)
- GNB5 (G protein subunit beta 5)
- GNG10 (G protein subunit gamma 10)
- GNG11 (G protein subunit gamma 11)
- GNG12 (G protein subunit gamma 12)
- GNG13 (G protein subunit gamma 13)
- GNG2 (G protein subunit gamma 2)
- GNG3 (G protein subunit gamma 3)
- GNG4 (G protein subunit gamma 4)
- GNG5 (G protein subunit gamma 5)
- GNG7 (G protein subunit gamma 7)
- GNG8 (G protein subunit gamma 8)
- GNGT1 (G protein subunit gamma transducin 1)
- GNGT2 (G protein subunit gamma transducin 2)
- GRAP2 (GRB2 related adaptor protein 2)
- GRB2 (growth factor receptor bound protein 2)
- HBEGF (heparin binding EGF like growth factor)
- HLA-E (major histocompatibility complex, class I, E)
- HRAS (HRas proto-oncogene, GTPase)
- HSP90AA1 (heat shock protein 90 alpha family class A member 1)
- IGHG1 (immunoglobulin heavy constant gamma 1 (G1m marker))
- IGHG2 (immunoglobulin heavy constant gamma 2 (G2m marker))
- IGHG3 (immunoglobulin heavy constant gamma 3 (G3m marker))
- IGHG4 (immunoglobulin heavy constant gamma 4 (G4m marker))
- IGKC (immunoglobulin kappa constant)
- IGKV1-5 (immunoglobulin kappa variable 1-5)
- IGKV4-1 (immunoglobulin kappa variable 4-1)
- IGLC1 (immunoglobulin lambda constant 1)
- IGLC2 (immunoglobulin lambda constant 2)
- IGLC3 (immunoglobulin lambda constant 3 (Kern-Oz+ marker))
- IGLC6 (immunoglobulin lambda constant 6)
- IRS1 (insulin receptor substrate 1)
- IRS2 (insulin receptor substrate 2)
- ITK (IL2 inducible T cell kinase)
- KDR (kinase insert domain receptor)
- KIT (KIT proto-oncogene, receptor tyrosine kinase)
- KITLG (KIT ligand)
- KL (klotho)
- KLB (klotho beta)
- KLRC2 (killer cell lectin like receptor C2)
- KLRD1 (killer cell lectin like receptor D1)
- KLRK1 (killer cell lectin like receptor K1)
- KRAS (KRas proto-oncogene, GTPase)
- LAT (linker for activation of T cells)
- LAT2 (linker for activation of T cells family member 2)
- LCK (LCK proto-oncogene, Src family tyrosine kinase)
- LCP2 (lymphocyte cytosolic protein 2)
- LRRFIP1 (LRR binding FLII interacting protein 1)
- MAPK1 (mitogen-activated protein kinase 1)
- MAPK3 (mitogen-activated protein kinase 3)
- MYO18A (myosin XVIIIA)
- NCKAP1 (NCK associated protein 1)
- NRAS (NRAS proto-oncogene, GTPase)
- NRG1 (neuregulin 1)
- NRG2 (neuregulin 2)
- NRG3 (neuregulin 3)
- NRG4 (neuregulin 4)
- PDGFA (platelet derived growth factor subunit A)
- PDGFB (platelet derived growth factor subunit B)
- PDGFRA (platelet derived growth factor receptor alpha)
- PDGFRB (platelet derived growth factor receptor beta)
- PDPK1 (3-phosphoinositide dependent protein kinase 1)
- PIK3AP1 (phosphoinositide-3-kinase adaptor protein 1)
- PIK3CA (phosphatidylinositol-4,5-bisphosphate 3-kinase catalytic subunit alpha)
- PIK3CB (phosphatidylinositol-4,5-bisphosphate 3-kinase catalytic subunit beta)
- PIK3CD (phosphatidylinositol-4,5-bisphosphate 3-kinase catalytic subunit delta)
- PIK3CG (phosphatidylinositol-4,5-bisphosphate 3-kinase catalytic subunit gamma)
- PIK3R1 (phosphoinositide-3-kinase regulatory subunit 1)
- PIK3R2 (phosphoinositide-3-kinase regulatory subunit 2)
- PIK3R3 (phosphoinositide-3-kinase regulatory subunit 3)
- PIK3R5 (phosphoinositide-3-kinase regulatory subunit 5)
- PIK3R6 (phosphoinositide-3-kinase regulatory subunit 6)
- PIP5K1A (phosphatidylinositol-4-phosphate 5-kinase type 1 alpha)
- PIP5K1B (phosphatidylinositol-4-phosphate 5-kinase type 1 beta)
- PIP5K1C (phosphatidylinositol-4-phosphate 5-kinase type 1 gamma)
- PLCG1 (phospholipase C gamma 1)
- PLCG2 (phospholipase C gamma 2)
- PTPN11 (protein tyrosine phosphatase non-receptor type 11)
- RAC1 (Rac family small GTPase 1)
- RHOA (ras homolog family member A)
- SH2D2A (SH2 domain containing 2A)
- SHC1 (SHC adaptor protein 1)
- SOS1 (SOS Ras/Rac guanine nucleotide exchange factor 1)
- SRC (SRC proto-oncogene, non-receptor tyrosine kinase)
- SYK (spleen associated tyrosine kinase)
- TEC (tec protein tyrosine kinase)
- TRAT1 (T cell receptor associated transmembrane adaptor 1)
- TREM2 (triggering receptor expressed on myeloid cells 2)
- TRIM24 (tripartite motif containing 24)
- TXK (TXK tyrosine kinase)
- TYROBP (transmembrane immune signaling adaptor TYROBP)
- VAV1 (vav guanine nucleotide exchange factor 1)
- VAV2 (vav guanine nucleotide exchange factor 2)
- VAV3 (vav guanine nucleotide exchange factor 3)
- VEGFA (vascular endothelial growth factor A)
- WASF1 (WASP family member 1)
- WASF2 (WASP family member 2)
- WASF3 (WASP family member 3)
- ZMYM2 (zinc finger MYM-type containing 2)

Gene list: FGF6
fibroblast growth factor 6. The protein encoded by this gene is a member of the fibroblast growth factor (FGF) family. FGF family members possess broad mitogenic and cell survival activities, and are involved in a variety of biological processes, including embryonic development, cell growth, morphogenesis, tissue repair, tumor growth and invasion. This gene displayed oncogenic transforming activity when transfected into mammalian cells. The mouse homolog of this gene exhibits a restricted expression profile predominantly in the myogenic lineage, which suggested a role in muscle regeneration or differentiation. [provided by RefSeq, Jul 2008] (NCBI Entrez Gene Database, 2251)
Link: http://www.ncbi.nlm.nih.gov/gene/2251
